Gene set: PANX2
Species: Homo sapiens
Database: Harmonizome dataset Pathway Commons Protein-Protein Interactions
Description: pannexin 2. The protein encoded by this gene belongs to the innexin family. Innexin family members are the structural components of gap junctions. This protein and pannexin 1 are abundantly expressed in central nervous system (CNS) and are coexpressed in various neuronal populations. Studies in Xenopus oocytes suggest that this protein alone and in combination with pannexin 1 may form cell type-specific gap junctions with distinct properties. Multiple transcript variants encoding different isoforms have been found for this gene. [provided by RefSeq, May 2009] (NCBI Entrez Gene Database, 56666)
Link: http://www.ncbi.nlm.nih.gov/gene/56666
Set type: interacting protein
Association: protein-protein associations from low-throughput or high-throughput protein-protein interaction data
Measurement: association by data aggregation

Genes (2):
HNF4A, GRB2
